Organism: Homo sapiens
Source: Harmonizome dataset CCLE Cell Line Gene Mutation Profiles
Set type: cell line
Association: gene-cell line associations by mutation of gene in cell line
Measurement: gene mutation by hybrid capture sequencing

Genes (160):
ACACA, ACOXL, ADAM17, ADAM28, ADAM29, ADAMTSL3, ADGRB3, ADGRG4, AFF1, AKAP12, AKAP4, AKAP9, ALPK2, ARHGEF10, ASTN1, ATP13A5, BCL6, BCR, BMP4, CARD11, CCN3, CEP43, CFI, CHD5, CHD8,
CHIC2, CLK1, CLTCL1, CNTN5, CREB3L2, CSMD3, CTNNB1, CYP24A1, DICER1, DNAH8, DOCK3, DST, EDN1, EIF4E, ELF4, EP300, EPHA10, F8, FANCC, FBN2, FGFR3, FLI1, FLNC, FMN2, FN1,
GAK, GHR, GLI1, GNAS, GRAMD1B, GRIA3, GSDME, GUCY2C, HDAC8, HECW1, HIF1A, HNF1A, HOXD10, HUNK, IGF1R, IL1R2, IL2RA, ILK, INSRR, ITGB1, ITPR2, JAK2, KDM5A, KLK7, KRAS,
LIMK1, LRP1B, LRP2, LRRK2, MAML3, MAP3K1, MAP3K11, MAP3K14, MAP3K5, MAP4K3, MAPK15, MAPKAPK3, MARK1, MAX, MRE11, MSH2, MSH3, MTMR11, MUSK, MUTYH, MYH1, MYLK, MYO18B, NAV3, NCAM1,
NCOA3, NCOA4, NEDD9, NFATC1, NLRP3, NPR1, NR1H2, NRK, OLFM4, OR2L13, OR4E2, PAX3, PDE4DIP, PDK4, PGR, PHIP, PIK3C2G, PIK3CG, PKHD1, PML, PPP3CB, PRKCG, PRKD1, PRKDC, PSEN1,
PTPRC, RBBP8, RECQL4, RGL1, RIMS2, RPTOR, RUNX2, SACS, SEMA3B, SERPINA12, SGK3, SLC22A3, SLC6A8, SORL1, SPEG, STIL, STYK1, TCL1A, TEC, TG, TGFB2, TIAM1, TLN1, TMEM123, TNIK,
TNRC6B, TP63, TRIM42, TRPS1, TTN, UBR5, VEGFC, WNK1, ZNF423, ZNF608

Gene set: NCIH358
